microRNA set: animal organ morphogenesis (GO:0009887)
Species: Mus musculus
Database: miEAA, GO Annotations indirect mature

microRNAs (267):
mmu-let-7a-5p mmu-let-7b-5p mmu-let-7c-5p mmu-let-7d-5p mmu-let-7e-5p mmu-let-7f-5p mmu-let-7g-5p mmu-let-7i-5p mmu-miR-100-5p mmu-miR-105 mmu-miR-10a-5p mmu-miR-10b-5p mmu-miR-1187 mmu-miR-1191a mmu-miR-1192 mmu-miR-1198-5p mmu-miR-122-5p mmu-miR-124-3p mmu-miR-124-5p mmu-miR-125a-5p mmu-miR-125b-5p mmu-miR-129-5p mmu-miR-130b-3p mmu-miR-132-3p mmu-miR-133a-3p
mmu-miR-136-5p mmu-miR-137-3p mmu-miR-140-5p mmu-miR-141-3p mmu-miR-142a-5p mmu-miR-144-3p mmu-miR-145a-5p mmu-miR-146a-3p mmu-miR-146a-5p mmu-miR-148a-3p mmu-miR-149-5p mmu-miR-150-5p mmu-miR-153-3p mmu-miR-154-5p mmu-miR-155-5p mmu-miR-15a-5p mmu-miR-16-5p mmu-miR-17-5p mmu-miR-181a-5p mmu-miR-181b-5p mmu-miR-1839-5p mmu-miR-185-5p mmu-miR-1894-5p mmu-miR-1896 mmu-miR-1897-5p
mmu-miR-1903 mmu-miR-1904 mmu-miR-190a-5p mmu-miR-1929-5p mmu-miR-1941-3p mmu-miR-1943-5p mmu-miR-1948-3p mmu-miR-1953 mmu-miR-1958 mmu-miR-195a-5p mmu-miR-1961 mmu-miR-196a-5p mmu-miR-196b-5p mmu-miR-1983 mmu-miR-199b-3p mmu-miR-19a-3p mmu-miR-19b-3p mmu-miR-1a-3p mmu-miR-200a-3p mmu-miR-200b-3p mmu-miR-200c-3p mmu-miR-202-3p mmu-miR-203-3p mmu-miR-204-5p mmu-miR-205-5p
mmu-miR-206-3p mmu-miR-208a-3p mmu-miR-208b-3p mmu-miR-20a-5p mmu-miR-210-3p mmu-miR-211-5p mmu-miR-219a-5p mmu-miR-223-3p mmu-miR-24-3p mmu-miR-26a-5p mmu-miR-27a-3p mmu-miR-291a-3p mmu-miR-291a-5p mmu-miR-291b-3p mmu-miR-291b-5p mmu-miR-294-3p mmu-miR-295-3p mmu-miR-296-3p mmu-miR-297a-5p mmu-miR-297b-3p mmu-miR-297b-5p mmu-miR-297c-5p mmu-miR-298-5p mmu-miR-29b-2-5p mmu-miR-29b-3p
mmu-miR-301b-3p mmu-miR-302a-3p mmu-miR-302b-3p mmu-miR-302c-3p mmu-miR-302d-3p mmu-miR-3057-3p mmu-miR-3061-3p mmu-miR-3062-5p mmu-miR-3064-5p mmu-miR-3065-5p mmu-miR-3067-5p mmu-miR-3072-3p mmu-miR-3078-5p mmu-miR-3082-5p mmu-miR-3085-3p mmu-miR-3087-3p mmu-miR-3090-3p mmu-miR-3093-5p mmu-miR-3097-3p mmu-miR-3098-3p mmu-miR-3098-5p mmu-miR-30e-5p mmu-miR-31-5p mmu-miR-3100-5p mmu-miR-3102-3p
mmu-miR-3105-3p mmu-miR-3110-5p mmu-miR-324-3p mmu-miR-329-3p mmu-miR-33-5p mmu-miR-335-3p mmu-miR-337-3p mmu-miR-338-3p mmu-miR-338-5p mmu-miR-339-5p mmu-miR-340-5p mmu-miR-343 mmu-miR-344-3p mmu-miR-344b-3p mmu-miR-344d-3p mmu-miR-344e-3p mmu-miR-3470b mmu-miR-3473a mmu-miR-3473c mmu-miR-3473d mmu-miR-34a-3p mmu-miR-34a-5p mmu-miR-34b-3p mmu-miR-34b-5p mmu-miR-34c-5p
mmu-miR-351-5p mmu-miR-3572-3p mmu-miR-362-3p mmu-miR-362-5p mmu-miR-363-3p mmu-miR-369-3p mmu-miR-370-3p mmu-miR-374b-5p mmu-miR-377-3p mmu-miR-378a-3p mmu-miR-378b mmu-miR-384-3p mmu-miR-3966 mmu-miR-410-3p mmu-miR-412-3p mmu-miR-425-5p mmu-miR-429-3p mmu-miR-448-3p mmu-miR-449a-5p mmu-miR-450b-3p mmu-miR-450b-5p mmu-miR-465a-5p mmu-miR-465b-5p mmu-miR-465c-5p mmu-miR-466a-3p
mmu-miR-466a-5p mmu-miR-466b-3p mmu-miR-466c-3p mmu-miR-466d-3p mmu-miR-466d-5p mmu-miR-466e-3p mmu-miR-466e-5p mmu-miR-466f-3p mmu-miR-466h-5p mmu-miR-466i-3p mmu-miR-466i-5p mmu-miR-466j mmu-miR-466k mmu-miR-466l-3p mmu-miR-466l-5p mmu-miR-466m-3p mmu-miR-466m-5p mmu-miR-466n-3p mmu-miR-466n-5p mmu-miR-466o-3p mmu-miR-466p-3p mmu-miR-466p-5p mmu-miR-466q mmu-miR-467f mmu-miR-467g
mmu-miR-486a-5p mmu-miR-490-3p mmu-miR-494-3p mmu-miR-495-3p mmu-miR-497a-5p mmu-miR-499-5p mmu-miR-501-5p mmu-miR-503-5p mmu-miR-511-3p mmu-miR-5110 mmu-miR-5113 mmu-miR-5119 mmu-miR-5125 mmu-miR-5127 mmu-miR-541-5p mmu-miR-546 mmu-miR-568 mmu-miR-590-3p mmu-miR-615-5p mmu-miR-654-3p mmu-miR-664-3p mmu-miR-669c-3p mmu-miR-669d-5p mmu-miR-669f-3p mmu-miR-669h-3p
mmu-miR-669i mmu-miR-669j mmu-miR-669k-3p mmu-miR-669m-3p mmu-miR-669m-5p mmu-miR-671-3p mmu-miR-674-5p mmu-miR-675-3p mmu-miR-677-5p mmu-miR-684 mmu-miR-686 mmu-miR-687 mmu-miR-690 mmu-miR-692 mmu-miR-6927-3p mmu-miR-694 mmu-miR-6945-3p mmu-miR-6951-5p mmu-miR-7013-3p mmu-miR-7026-5p mmu-miR-703 mmu-miR-7035-3p mmu-miR-7042-3p mmu-miR-709 mmu-miR-712-5p
mmu-miR-717 mmu-miR-7217-5p mmu-miR-7233-3p mmu-miR-742-3p mmu-miR-758-3p mmu-miR-760-3p mmu-miR-7648-5p mmu-miR-7b-5p mmu-miR-877-5p mmu-miR-882 mmu-miR-883a-5p mmu-miR-9-5p mmu-miR-92a-3p mmu-miR-96-3p mmu-miR-98-5p mmu-miR-99a-5p mmu-miR-99b-5p
